# central plaque of spindle pole body

Organism: Aspergillus nidulans FGSC A4
Source: Gene Ontology annotations
Aspect: cellular component
Evidence codes: IBA biological aspect of ancestor

One of three laminate structures that form the spindle pole body; the central plaque is embedded in the nuclear envelope.

Genes annotated directly (1):
- camA: is active in, IBA

Further genes annotated to more specific terms (1):
ANIA_10225

Identifier: GO:0005823
Parent terms: is a cellular anatomical structure; part of spindle pole body
Child terms with annotated genes: central plaque of mitotic spindle pole body (1)
